# protein N-acetylglucosaminyltransferase activity (GO:0016262)

Organism: Homo sapiens
Source: miEAA, GO Annotations indirect mature

microRNAs (1):
- hsa-miR-335-5p
